adenine binding
Canis lupus familiaris, Gene Ontology annotations

Binding to adenine, a purine base.

Identifier: GO:0002055
Synonyms: 6-aminopurine binding
Parent terms: is a purine nucleobase binding
Aspect: molecular function
Evidence codes: IBA biological aspect of ancestor; IEA electronic annotation

Genes annotated directly (1):
- APRT (adenine phosphoribosyltransferase): enables, IBA; IEA
